# Arthrogryposis multiplex congenita

Organism: Homo sapiens
Source: Enrichr library Rare Diseases GeneRIF ARCHS4 Predictions
Set type: genes associated with a disease
Resource: https://www.ncbi.nlm.nih.gov/gene/about-generif

Genes (200):
ABLIM2 ABRA AC013461.1 ACO2 ACTA1 ACTN2 ACTN3 ADPRHL1 ADSS1 AGL ALPK3 AMPD1 ANKRD2 ANKRD23 APOBEC2 ASB10 ASB2 ASB5 ATP2A1 ATP2A2 BIN1 BTBD1 C10orf71 CA3 CACNA1S
CACNB1 CACNG1 CALML6 CAND2 CAP2 CASQ1 CAV3 CAVIN4 CDC42BPB CFL2 CH17-472G23.4 CHRND CKM CKMT2 CLIC5 CLTCL1 CMYA5 COQ8A CORO6 COX6A2 CSRP3 DAG1 DCAF6 DES DHRS7C
DUSP13B DUSP29 DVL1 EEF1A2 ENO3 FBP2 FBXO40 FHL1 FHL3 FITM1 FXYD1 FYCO1 GPC1 GYS1 HDLBP HHATL HJV HRC HSPB2 HSPB2-C11orf52 HSPB6 HSPB8 ITGA7 JPH1 JPH2
KCNJ12 KIF13A KIF1C KLHL31 KLHL38 KLHL40 KLHL41 LAMB2 LDB3 LDHD LMOD2 LRRC14B LRRC20 LRRC39 MAP4 MAST2 MB MFN2 MPRIP MYADML2 MYBPC1 MYBPC2 MYF6 MYH1 MYH2
MYL1 MYL11 MYLK2 MYO18A MYO18B MYOG MYOM1 MYOM2 MYOM3 MYOT MYOZ1 MYPN NDST1 NEB NFE2L1 NFIX NRAP NT5C1A OBSCN OGDH OPTN PACSIN3 PDE4DIP PDLIM3 PEBP4
PERM1 PFKFB1 PFKM PGAM2 PGM1 PHKA1 PLPP7 PPDPFL PPP1R3A PPP1R3C PRKACA PRKAG3 PROB1 PYGM RBM24 RP11-766F14.2 RPL3L RPL7P3 RTN2 RYR1 SCN4A SEMA6C SETD7 SGCA SGCG
SH3BGR SHISA4 SLC20A2 SLC25A4 SLN SMCO1 SMPX SMTNL1 SMTNL2 SMYD1 SNTA1 SPEG SRL SRPK3 STAC3 STYXL2 SVIL SYNM SYNPO SYNPO2L SYPL2 TACC2 TBX15 TCAP TCEA3
TEAD1 TMEM38A TMEM52 TMOD4 TNNC1 TNNC2 TNNI1 TNNI2 TNNT1 TNNT3 TOM1L2 TPM2 TRDN TRIM54 TSPAN9 TTN TXLNB UCP3 UNC45B USP13 VGLL2 XIRP2 YBX3 YIPF7 ZBTB47
